# AT3G10113 (part 6 of 6)

Organism: Arabidopsis thaliana
Source: AGRIS AtRegNet

DAP-seq targets, PMID 27203113, continued:
GLX2-1, GLY2, GLY3, GLYI4, GLYI7, GLYI8, GLYR2, GME, GMI1, GN, GNC, GNL2, GOA, GolS10, GolS4, GolS5, GolS6, GolS7, GONST1, GONST2, GONST5, GORK, GOS12, GOX1, GP ALPHA 1,
GPAT2, GPAT3, GPAT5, GPAT6, GPAT8, GPAT9, GPDHC1, GPP1, GPT, GPT2, GPX1, GPX2, GPX6, GPX8, GR-RBP2, GR1, GRF1, GRF10, GRF11, GRF13, GRF2, GRF3, GRF5, GRF6, GRF7,
GRH1, GRIK1, GRP-3, GRP14, GRP16, GRP2, GRP3S, GRP5, GRP7, GRP9, GRXC2, GrxC5, GRXS13, GS1, GSA2, GSH1, GSH2, GSK1, GSL03, GSL05, GSL09, GSL1, GSL10, GSL11, GSL12,
GSO1, GSO2, GSR 1, GSR2, GSTF10, GSTF12, GSTF2, GSTF7, GSTF9, GSTL3, GSTT3, GSTU1, GSTU10, GSTU11, GSTU12, GSTU13, GSTU15, GSTU19, GSTU21, GSTU23, GSTU25, GSTU26, GSTU27, GSTU4, GSTU8,
GSTU9, GT13, GT18, GTE4, GTE7, GTE8, GTG1, GTG2, GTR1, GTR2, GulLO1, GulLO2, GulLO5, GulLO6, GUN5, GUS1, GUS2, GUS3, GUT15, GXM3, GYRA, GYRB1, GYRB2, GYRB3, HA1,
HA11, HA2, HA3, HA5, HA7, HA8, HAC2, HAC5, HAF01, HAF2, HAG1, HAG2, HAI1, HAI2, HAK5, HAM2, HAM3, HAP13, HAP8, HAT1, HAT14, HAT2, HAT22, HAT3, HB-1,
HB-12, HB-2, HB-3, HB-7, HB-8, HB1, HB16, HB17, HB18, HB2, HB21, HB22, HB23, HB24, HB25, HB26, HB30, HB31, HB33, HB34, HB4, HB40, HB5, HB53, HB6,
HBI1, HBP1, HBP5, HCAR, HCC1, HCC2, HCD1, HCF101, HCF106, HCF107, HCF136, HCF152, HCF153, HCF164, HCF173, HCF208, HCF243, HCF244, HCS2, HD2B, HDA15, HDA2, HDA7, HDA9, HDG1,
HDG10, HDG11, HDG12, HDG2, HDG3, HDG7, HDG8, HDG9, HDT4, HEI10, HEMA1, hemb2, HEMC, HEMD, HEMG2, HERK1, HESO1, HEXO1, HEXO3, HGL1, HHP2, HHP4, HINT 2, HIP1, HIPL2,
HIPP20, HIPP21, HIPP22, HIPP25, HIPP27, HIRA, HIS1-3, HISN5B, HIT1, HIT3, HK1, HK2, HKL1, HKL3, HKT1, HL, HLS1, HMA1, HMA2, HMA3, HMA4, HMG1, HMGB1, HMGB2, HMGB3,
HMGB6, HMT-1, HMT3, HO3, HOL1, HOL2, HON4, Hop1, HOS15, HOS3-1, HP6, HPL1, HPR3, HPT1, HR1, HR3, HRD, Hrd1B, HRS1, HS1, HSBP, HSC70-1, HSD2, HSD3, HSD5,
HSF A4A, HSFA1D, HSFA1E, HSFA3, HSFA6B, HSFA8, HSFB2A, HSFB3, HSFC1, HSI2, HSL1, HSP1, HSP23.6-MITO, Hsp70-2, HSP81-2, Hsp81.4, Hsp89.1, HSP91, HSPRO2, HST, HT1, HTA11, HTA6, HTA7, HTB9,
HTR12, HUB2, HVA22A, HVA22C, HVA22E, HVA22F, HVA22J, HVA22K, HVT1, HWI1, HXK1, HXK2, HXK3, HYD1, HYP1, IAA1, IAA10, IAA11, IAA13, IAA14, IAA15, IAA16, IAA19, IAA2, IAA20,
IAA28, IAA32, IAA33, IAA5, IAA6, IAA7, IAA8, IAA9, IAGLU, IAMT1, IAR1, IBH1, IBR1, IBR10, IBR3, IBS1, ICK3, ICK6, ICL, ICME-LIKE1, ICME-LIKE2, ICR1, ICS2, ICU2, IDD11,
IDD12, IDD14, IDD16, IDD2, IDD4, IDD5, IDH1, IDL2, IDL4, IGMT1, IGMT2, IGMT4, IGMT5, IGPD, IIL1, IKU1, ILL1, ILL5, ILL6, ILR2, IM, IMB1, IMPA-1, IMPA-8, IMPL1,
IMS2, ING1, INO, INO80, INP1, INT2, INT4, IOS1, IP5PII, iPGAM1, IPS1, IPT1, IPT2, IPT3, IPT4, IPT5, IPT7, IPT8, IQD1, IQD11, IQD12, IQD13, IQD14, iqd15, IQD16,
iqd2, iqd21, IQD22, IQD25, IQD26, IQD27, IQD28, IQD5, iqd9, IRE, IREG1, IREG3, IRT1, IRT3, IRX1, IRX12, IRX14, IRX14-L, IRX15, IRX15-L, IRX3, IRX6, IRX9-L, ISA1, ISA3,
ISU1, ISU2, ITPK1, IVD, J11, J20, J3, J8, JAG, JAL23, JAL33, JAL34, JASON, JAX1, JAZ1, JAZ10, JAZ11, JAZ7, JAZ8, JKD, JMJD5, JMT, JRG21, KAB1, KAC1,
KAI2, KAK, KAN, KAN2, KAN3, KAO2, KAS III, KASI, KAT1, KAT2, KCO1, KCO3, KCO5, KCO6, KCR2, KCS10, KCS12, KCS13, KCS16, KCS19, KCS20, KCS21, KCS4, KCS5, KCS6,
KCS7, KCS8, KCS9, KDR, KDTA, KEA1, KEA4, KEA5, KEG, KELP, KEU, KICP-02, KIN10, KIN2, KINESIN-12B, KING1, KIPK, KIS, KLCR1, KLCR3, KNAT1, KNAT2, KNAT3, KNAT4, KNAT5,
KNAT6, KOM, KOR2, KP1, KPL, KRP2, KRP6, KT1, KT2/3, KT5, KTF1, KTI1, KUF1, KUOX1, KUP11, KUP6, KUP9, La1, LAC1, LAC10, LAC12, LAC14, LAC16, LAC2, LAC3,
LAC5, LAC6, LACS1, LACS2, LACS3, LACS4, LACS9, LARP1a, LARP1c, LARP6a, LARP6c, LAS, LAS1, LATE, LAX1, LAX2, LBD10, LBD11, LBD13, LBD15, LBD16, LBD18, LBD20, LBD23, LBD24,
LBD25, LBD27, LBD29, LBD32, LBD33, LBD35, LBD37, LBD38, LBD39, LBD40, LBD42, LBD5, LBD7, LBD8, LBD9, LBO1, LCBK1, LCD1, LCR1, LCR10, LCR11, LCR12, LCR16, LCR17, LCR19,
LCR20, LCR22, LCR25, LCR27, LCR28, LCR29, LCR3, LCR30, LCR31, LCR32, LCR33, LCR35, LCR36, LCR37, LCR38, LCR39, LCR4, LCR40, LCR42, LCR43, LCR44, LCR45, LCR46, LCR47, LCR48,
LCR49, LCR5, LCR50, LCR52, LCR53, LCR55, LCR56, LCR57, LCR59, LCR6, LCR61, LCR62, LCR63, LCR66, LCR67, LCR68, LCR69, LCR7, LCR72, LCR73, LCR75, LCR76, LCR8, LCR81, LCR82,
LCR84, LCR86, LCR9, LCV2, LDA, LDL1, LDL2, LDL3, LEA14, LEA3, LEA7, LEC2, LecRK-I.9, LECRKA4.2, LECRKA4.3, LEJ1, LEJ2, LETM1, LFR, LFY, LGO, LGT8, LGT9, LHB1B1, LHCA2,
LHCA4, Lhca5, LHCB2.1, LHCB4.2, LHCB4.3, LHT1, LHT2, LHY, LigB, LINC1, LINC2, LIP1, LIS, LKP2, LNG1, LNG2, LOB, LOG1, LOG2, LOG3, LOG4, LOG8, LOG9, LOH1, LOH2,
LOL1, LON1, LON3, LOV1, LOX1, LOX2, LOX3, LOX5, LOX6, LPAT2, LPAT4, LPD1, LPLAT1, LPP2, LPPepsilon2, LPR1, LPR2, LpxB, LQY1, LRB3, LRL1, LRL2, LRL3, LRP1, LRR XI-23,
LRX1, LRX2, LRX3, LSD1, LSH1, LSH10, LSH2, LSH3, LSH4, LSH5, LSH6, LSH7, LSH9, LSM1A, LSM3B, LSM6A, LSM6B, LSM8, LSP1, LST8-2, LSU1, LSU2, LSU3, LSU4, LTI30,
LTI78, LTL1, LTP12, LTP2, LTP3, LTP4, LTP5, LTPG1, LTPG2, LUG, LUH, LUL3, LUP1, LUP5, LURE1.2, LURE1.3, LURP1, LYK3, LYK4, LYM2, LysoPL2, LZF1, M10, MAA3, MAB1,
MAC3A, MAC3B, MAC5B, MAD1, MAF1, MAF4, MAF5, MAG1, MAG2, MAK10, MAKR1, MAKR2, MAKR3, MAKR4, MAKR5, MAKR6, MAM1, MAMI, MAML-4, MAN1, MAN2, MAN5, MAP18, MAP1C, MAP1D,
MAP65-1, MAP65-4, MAP65-7, MAP65-8, MAP65-9, MAPKKK13, MAPKKK15, MAPKKK17, MAPKKK18, MAPKKK19, MAPKKK20, MAPKKK21, MAPR2, MAT3, MAX2, MBAC1, MBD02, MBD10, MBD12, MBD13, MBD3, MBD7, MBD9, MBF1B, MC6,
MCCA, MCM2, MCM5, MCM6, MCM8, MCM9, MCT1, MDAR1, MDAR4, MDAR6, MDHAR, MDP40, MEA, MED19A, MED21, MED32, MEE11, MEE12, MEE13, MEE14, MEE15, MEE16, MEE18, MEE22, MEE23,
MEE25, MEE27, MEE3, MEE31, MEE32, MEE34, MEE38, MEE39, MEE44, MEE47, MEE49, MEE50, MEE53, MEE55, MEE57, MEE59, MEE62, MEE66, MEE69, MEE8, MEE9, MEF18, MEF3, MEF7, MEF9,
MEI1, MEK1, MEKK1, MEKK3, MEMB12, MENG, MEO, MES1, MES10, MES11, MES12, MES17, MES18, MES7, MES9, MET1, MFDX1, MFDX2, MFP1, MFP2, MGD1, MGDC, MGH3, MGP, MGP2,
MGP3, MGT3, MGT5, MGT7, MGT9, MHX, MIA40, MIF1, MIF2, MIF3, MIM, MINE1, MIOX1, MIOX2, MIOX4, MIOX5, MIPS1, MIPS3, MIR156a, MIR156c, MIR156d, MIR156e, MIR156f, MIR157a, MIR157b,
MIR159a, MIR159b, MIR160a, MIR160c, MIR161, MIR164b, MIR164c, MIR165a, MIR166a, MIR166b, MIR166d, MIR166e, MIR166f, MIR166g, MIR167a, MIR167d, MIR168a, MIR168b, MIR169a, MIR169b, MIR169c, MIR169d, MIR169j, MIR169k, MIR169n,
MIR171b, MIR171c, MIR172a, MIR172b, MIR172c, MIR172d, MIR172e, MIR173, MIR2111a, MIR2111b, MIR319a, MIR319b, MIR319c, MIR390a, MIR391, MIR393a, MIR393b, MIR394a, MIR394b, MIR395a, MIR395c, MIR395d, MIR395f, MIR396a, MIR396b,
MIR397a, MIR397b, MIR399a, MIR399b, MIR399c, MIR403, MIR405a, MIR405d, MIR406, MIR414, MIR416, MIR417, MIR426, MIR447a, MIR447b, MIR773a, MIR775, MIR777, MIR779, MIR780, MIR781a, MIR823, MIR826a, MIR828, MIR831,
MIR832, MIR833a, MIR834, MIR836, MIR839, MIR844, MIR845b, MIR847, MIR849, MIR850, MIR853, MIR857, MIR858a, MIR862, MIR863, MIR865, MIR867, MIR869, MIRO1, MIRO2, MIRO3, MIS12, MKK10, MKK2, MKK3,
MKK9, MKP1, MKS1, ML1, ML3, ML4, ML5, MLH1, MLH3, MLO1, MLO10, MLO11, MLO12, MLO14, MLO15, MLO2, MLO3, MLO6, MLO8, MLO9, MLP165, MLP168, MLP28, MLP31, MLP328,
MLP329, MLP423, MLP43, MLS, MMD1, mMDH1, mMDH2, MMH-1, MMT, MMZ1, MMZ2, MMZ3, MNP, MNS2, MOM, MOS14, MOS4, MOS7, MOT1, MP, MPC, MPI7, MPK1, MPK14, MPK15,
MPK16, MPK17, MPK18, MPK19, MPK20, MPK3, MPK4, MPK5, MPK6, MPK7, MPK9, MPL1, MPPalpha, MRB1, MRE11, MRH1, MRL7-L, MRPL11, MRU1, MS2, MSBP1, mSFC1, MSH1, MSH2, MSH5,
MSH7, MSI1, MSI3, MSL2, MSL3, MSL5, MSL9, MSRB2, MSRB5, MSRB6, MSRB7, MSRB9, MSS1, MST1, MT1B, MT1C, MT2A, MT2B, MTA, MTACP-1, MTHFR2, mtHsc70-1, MTK, MTM1, MTM2,
MTN1, MTO1, MTO2, MTO3, MTR4, MUB1, MUB2, MUB6, MUG1, MUG7, MUM2, MUR3, MUR4, MURE, MUS81, MVD1, MYA1, MYA2, MYB1, MYB10, MYB100, MYB102, MYB104, MYB105, MYB107,
MYB108, MYB110, MYB111, MYB112, MYB114, MYB115, MYB117, MYB118, MYB119, MYB12, MYB120, MYB121, MYB122, MYB13, MYB14, MYB16, MYB19, MYB2, MYB20, MYB21, MYB22, MYB23, MYB24, MYB25, MYB27,
MYB28, MYB29, MYB3, MYB30, MYB305, MYB31, MYB32, MYB34, MYB36, MYB37, MYB39, MYB3R-3, MYB3R2, MYB4, MYB40, MYB41, MYB42, MYB43, MYB45, MYB47, MYB49, MYB4R1, MYB5, MYB51, MYB52,
MYB53, MYB54, MYB55, MYB56, MYB57, MYB59, MYB6, MYB61, MYB62, MYB63, MYB64, MYB66, MYB67, MYB68, MYB7, MYB70, MYB72, MYB73, MYB74, MYB77, MYB78, MYB79, MYB80, MYB81, MYB82,
MYB83, MYB84, MYB86, MYB87, MYB90, MYB92, MYB93, MYB94, MYB95, MYB96, MYB98, MYB99, MYBL2, MYBR1, MYC2, MYC3, MYC4, MYR1, MYR2, NAC001, NAC003, NAC007, NAC010, NAC012, NAC014,
NAC015, NAC019, NAC023, NAC025, NAC028, NAC042, NAC044, NAC046, NAC047, NAC050, NAC052, NAC053, NAC057, NAC058, NAC061, NAC062, NAC066, NAC067, NAC069, NAC071, NAC074, NAC075, NAC076, NAC083, NAC088,
NAC089, NAC090, NAC095, NAC096, NAC097, NAC099, NAC1, NAC100, NAC103, NAC105, NAC2, NAC3, NAC6, NACA5, NAD-ME1, NADK1, NADK3, NADP-ME2, NADP-ME3, NAI1, NAI2, NAKR1, NAKR2, NAKR3, NAM,
NAMT1, NANA, NAP12, NAP1;1, NAP1;2, NAP1;3, NAP1;4, NAP5, NAPRT1, NAPRT2, NAS2, NAS3, NAS4, NAT7, NATA1, NBP35, NBR1, NCED2, NCED3, NCED4, NCED5, NCED6, NCED9, NDA2, NdhT,
NdhU, NDL2, NDL3, NDPK1, NDR1, NDT2, NEET, NEK6, NET1A, NET1B, NET1C, NET2B, NET4B, NF-YA1, NF-YA10, NF-YA2, NF-YA4, NF-YA5, NF-YA6, NF-YA7, NF-YA8, NF-YB1, NF-YB4, NF-YB7, NF-YC11,
NF-YC3, NF-YC4, NF-YC5, NF-YC6, NF-YC7, NF-YC8, NFU4, NFXL2, NGA1, NGA2, NGA3, NGA4, NHD1, NHD2, NHL1, NHL2, NHL25, NHL3, NHL8, NHO1, NHX2, NIA1, NIA2, NIC3, NIG,
NIH, NIK1, NIK2, NIK3, NIMIN1, NIP1, NIP1;2, NIP2, NIP4;1, NIP4;2, NIP5;1, NIP6;1, NIP7;1, NIR1, NIT1, NIT3, NIT4, NKS1, NLA, NLM1, NLP7, NMD3, NMT2, NodGS, NOGC1,
NOL, NOV, NOXY38, NP1, NP2, NP3, nPAP, NPC1, NPC2, NPC3, NPC5, NPGR2, NPQ1, NPQ6, NPR1, NPSN11, NPSN12, NPSN13, NPU, NPX1, NPY4, NRAMP2, NRAMP6, NRB4, NRP1,
NRPA1, NRPA2, NRPB2, NRPB3, NRPB4, NRPB5, NRPB6B, NRPB7, NRPB9B, NRPC1, NRPC2, NRPD1B, NRPD2A, NRPD2B, NRPE3B, NRPE5, NRPE7, NRT1.1, NRT1.5, NRT1.7, NRT1.8, NRT1:2, NRT2.2, NRT2.3, NRT2.4,
NRT2.6, NRT2.7, NRT2:1, NS1, NSF, NSH3, NSH5, NSL1, NSN1, NSP1, NSP4, NST-K1, NST1, NTF2A, NTH2, NTL8, NTL9, NTMC2T4, NTMC2T6.2, NTRC, NTT, NTT1, NUA, NUB1, NUC,
NUC-L1, NUDT10, NUDT17, NUDT18, NUDT7, NUDT8, NUDT9, NUDX14, NUDX15, NUDX19, NUDX23, NUDX25, NUFIP, NUP1, NVL, NYC1, NYE1, OASA2, OASC, OBE2, OBP2, OBP3, OBP4, OCP3, OCT1,
OCT2, OEP16-1, OEP6, OEP7, OFP1, OFP12, OFP13, OFP15, OFP16, OFP17, OFP18, OFP3, OFP4, OFP5, OFP7, OFP8, OFP9, OLEO3, OLEO4, OLI2, OMT1, OPR3, OPS, OPT1, OPT2,
OPT3, OPT4, OPT8, OPT9, ORA59, ORG4, ORP1A, ORP1B, ORP2A, ORP2B, ORP4B, ORP4C, OSB3, OSM34, OST1, OTC, OTLD1, OTP51, OTP81, OTP82, OTP84, OTP85, OTS2, OVA1, OVA4,
OVA6, OWL1, OXA1, OXA1L, OXP1, OXS2, OXS3, OZF1, OZF2, OZS1, P1R1, p24beta2, P40, P4H2, P4H5, P58IPK, P5CR, P5CS1, P5CS2, PA200, PAA1, PAA2, PAB2, PAB3, PAB4,
PAB5, PAB6, PAB7, PAB8, PAD2, PAD3, PAD4, PAE1, PAE2, PAF2, PAH2, PAHX, PAKRP1, PAL1, PAL2, PAL3, PAL4, PAN, PANK2, PAO1, PAO2, PAO3, PAO5, PAP1, PAP10,
PAP11, PAP12, PAP13, PAP14, PAP19, PAP20, PAP21, PAP25, PAP3, PAP5, PAP6, PAP7, PAP8, PAPP2C, PAPS1, PAPS2, PAR1, PAR2, PARP2, PARVUS, PAS2, PATL1, PATL2, PBB2, PBC2,
PBE1, PBG1, PBL1, PBP1, PBRP, PC1, PCAP1, PCFS4, PCK1, PCL1, PCN, PCR1, PCR11, PCR2, PCS1, PCS2, PD1, PDAT, PDC2, PDCB4, PDCB5, PDE135, pde194, PDE318, PDE327,
PDE329, PDE331, PDE337, PDE338, PDF1.2c, PDF1.3, PDF1.4, PDF2, PDF2.1, PDIL1-1, PDIL1-4, PDIL2-3, PDIL5-1, PDIL5-2, PDIL5-3, PDIL5-4, PDK, PDK1, PDLP1, PDLP2, PDLP3, PDLP7, PDLP8, PDR2, PDS3,
PDV1, PDX1.1, PDX2, PE11, PECT1, PEI1, PEL1, PEL3, PELPK1, PEN1, PEN2, PEN3, PEP, PEPC1, PEPKR2, PEPR2, PER4, PER64, PERK1, PERK10, PERK11, PERK4, PERK5, PERK7, PERK8,
PES1, PES2, PETC, PEX1, PEX10, PEX11A, PEX11B, PEX11C, PEX11D, PEX11E, PEX12, PEX22, PEX4, PEX5, PFA-DSP1, PFA-DSP2, PFA-DSP4, PFA-DSP5, PFD1, PFD3, PFD5, PFK3, PFK5, PFK6, PFK7,
PFL, PFT1, PG1, PG2, PGAZAT, PGL1, PGL2, PGL34, PGL5, PGM, PGM3, PGP10, PGPS2, PGR5-LIKE A, PGRL1B, PGSIP1, PGSIP3, PGSIP4, PGSIP5, PGSIP8, PHB2, PHB3, PHB7, PHE1, PHF1,
PHL1, PHO1, PHO1;H1, PHO2, PHOT1, Phox4, PHR1, PHS1, PHS2, PHT1;1, PHT1;2, PHT1;3, PHT1;4, PHT1;5, PHT1;6, PHT1;8, PHT2;1, PHT4;2, PHT4;3, PHT4;6, PHYA, PHYC, PHYE, PI, PI-4KBETA2,
PI4K GAMMA 7, PID, PID2, PIE1, PIF3, PIF7, PIFI, PIL1, PIL2, PIL5, PIN1, PIN1AT, PIN3, PIN5, PIN6, PIN7, PIN8, PIP, PIP1;4, PIP2;4, PIP2;5, PIP2;8, PIP2A, PIP2E, PIP3,
PIP5K1, PIP5K2, PIP5K3, PIP5K9, PIRL2, PIRL3, PIRL4, PIRL8, PIRL9, PIS2, PIT1, PK1B, PK3, PKP-BETA1, PKp3, PKR2, PKS1, PKS4, PKT3, PLA-I{beta]2, PLA2-ALPHA, PLA2-BETA, PLA2-DELTA, PLA2A, PLAT1,
PLAT2, PLAT3, PLC1, PLC2, PLC4, PLC8, PLC9, PLDALPHA2, PLDALPHA3, PLDBETA1, PLDEPSILON, PLDP1, PLDP2, PLE, PLIM2a, PLIM2c, PLL1, PLL4, PLL5, PLP1, PLP6, PLP9, PLPB, Plsp2A, PLT1,
PLT2, PMAT1, PMAT2, PMD2, PMDH1, PME1, PME3, PME31, PME38, PME44, PME61, PMEI1, PMEPCRA, PMEPCRF, PMR5, PMR6, PMS1, PMSR4, PMT1, PMT2, PMT5, PMT6, PNC2, PNG1, PNP-A,
PnsB3, PnsB5, PnsL1, PnsL4, PNT1, POD1, POK, POK1, POK2, POL, POLA3, POLD2, POLD4, POLGAMMA2, Pol{lambda}, POP2, PORA, PORB, PP2-A11, PP2-A12, PP2-A13, PP2-A14, PP2-A15, PP2-A2, PP2-A3,
PP2-A4, PP2-A5, PP2-A6, PP2-A7, PP2-A8, PP2-B1, PP2-B11, PP2-B12, PP2-B13, PP2-B15, PP2-B2, PP2-B6, PP2A-1, PP2A-3, PP2CA, PPa2, PPa4, PPa6, PPC1, PPC2, PPC4, PPCK1, PPCK2, PPD1, PPD5,
PPDK, PPH, PPI1, PPI2, pPLAIIIbeta, PPOX, PPR40, PPR596, PPT1, PPX2, PR-1-LIKE, PR1, PR4, PR5, PRA1.B2, PRA1.E, PRA1.F1, PRA1.H, PRD1, PRE1, PRE5, PREP1, PREP2, PRF1, PRH75,
PRHA, PRK, PRK1, PRK2A, PRK3, PRK5, PRMT10, PRMT11, PRMT3, PRMT4B, PRMT6, PRMT7, PRN, PROPEP1, PROPEP3, PROPEP4, PROPEP6, PRORP2, PROT1, PRP2, PRP39-2, PRP4, PRP40A, PRP40B, PRPL35,
PRPS20, PRR1, PRR3, PRR5, PRR9, PRS, PRS3, PRT1, PRT6, Prx37, PRX52, PRXCA, PRXCB, PRXR1, PS2, PSAD-1, PSAE-2, PSAL, PSBP-1, PSBP-2, PSBQ-2, PSD3, PSEUDOSRKA, PSK1, PSK3,
PSK4, PSKR1, PSKR2, PSL4, PSRP2, PSRP3/1, PSS1, PSY1, PSY1R, PTAC12, PTAC16, PTAC17, PTAC4, PTAC7, PTAC9, PTB1, PTB2, PTF1, PTL, PTM, PTR1, PTR3, PTR5, PTR6, PUB12,
PUB14, PUB15, PUB18, PUB19, PUB22, PUB23, PUB25, PUB26, PUB38, PUB39, PUB4, PUB8, PUB9, PUCHI, PUM1, PUM10, PUM11, PUM12, PUM14, PUM15, PUM17, PUM18, PUM2, PUM24, PUM25,
PUM5, PUM6, PUM7, PUM8, PUP1, PUP10, PUP11, PUP18, PUP19, PUP2, PUP3, PUP4, PUP5, PUP6, PUP9, PUR2, PUR7, PUT4, PUT5, PUX1, PUX2, PUX3, PUX4, PWD, PXY,
PYD4, PYK10, PYL1, PYL10, PYL11, PYL12, PYL13, PYL2, PYL3, PYL6, PYR1, PYR6, PyrD, QKY, QQS, QRT1, QRT2, QRT3, QS, QUA3, QUL1, QUL2, QWRF2, QWRF3, QWRF7,
QWRF8, QWRF9, RAB18, RAB1A, RAB7A, RAB7B, RAB8C, RABA1e, RABA2c, RABA3, RABA4E, RABA5a, RABA6a, RABA6b, RABB1C, RABC2A, RABC2b, RABE1c, RABG1, RABG3A, RABG3B, RABG3c, RABG3d, RABG3E, RAC10,
RAC2, RAC3, RAC6, RACK1B_AT, RAD23C, RAD5, RAD50, RAD51B, RAD51C, RAD52-1, RALF1, RALF23, RALFL10, RALFL12, RALFL15, RALFL19, RALFL2, RALFL24, RALFL25, RALFL26, RALFL28, RALFL29, RALFL30, RALFL32, RALFL4,
RALFL8, RAN1, RAN4, RANGAP2, RAP, RAP2.10, RAP2.12, RAP2.2, RAP2.4, RAP2.6, Rap2.6L, RAP2.7, RAP2.9, RAP74, RAPTOR1, RARE1, RAS1, RAV1, RAV2, RBCS1A, RBCS3B, RbcX1, RBE, RBL, RBL12,
RBL3, RBL4, RBL6, RBL7, RBOH F, RBOHB, RBOHD, RBP1, RBP47A, RBP47B, RBP47C, RBP47C', RBR1, RBX1, RCA, RCAR1, RCAR3, RCD1, RCI2A, RCI2B, RCI3, RCN1, RD19, RD21A, RD21B,
RD22, RD28, RDH2, RDM1, RDR6, RDUF1, RECA2, RECA3, RECQ4A, RECQL2, RecQl3, REF6, REP, RER1, RER1B, REV, REV1, REV3, RFC1, RFC3, RFL1, RFR1, RGA1, RGD3, RGE1,
RGF2, RGF5, RGF8, RGF9, RGL1, RGL3, RGLG4, RGP1, RGP2, RGP5, RGTA1, RGXT3, RH36, RHA1, RHA1A, RHA2A, RHA2B, RHA3A, RHA3B, RHD3, RHD4, RHF2A, RHL41, RHS12, RHS13,
RHS14, RHS18, RHS6, RHS8, RIBA2, RIC10, RIC3, RIC4, RIC5, RIC7, RIF10, RIK, RIN13, RIN3, RIN4, RING, RING1B, RIP1, RIP3, RIP4, RIP5, RIPK, RK1, RK2, RK3,
RKD3, RKF1, RKF2, RKP, RL1, RL2, RL3, RL4, RL6, RLK, RLK1, RLM3, RLP11, RLP15, RLP16, RLP18, RLP19, RLP21, RLP23, RLP25, RLP34, RLP37, RLP42, RLP43, RLP44,
RLP47, RLP5, RLP6, RLP7, RLP9, RLT2, RMA1, RMA2, RMA3, RMF, RMI1, RMR1, RNEE/G, RNR1, RNR2A, RNR2B, ROC1, ROC2, ROC3, ROC5, ROD1, ROF1, ROH1, ROL5, ROPGAP3,
ROPGEF1, ROPGEF10, ROPGEF11, ROPGEF14, ROPGEF2, ROPGEF3, ROPGEF4, ROPGEF5, ROPGEF6, ROPGEF7, ROPGEF8, ROT3, ROT4, ROXY1, RPA, RPA1A, RPA2, RPA32B, RPA70D, RPAC43, RPB5C, RPB5D, RPE, RPK1, RPL,
RPL15, RPL21C, RPM1, RPN10, RPN12b, RPN13, RPN1A, RPN5B, RPP27, RPP4, RPP8, RPS1, RPS11-BETA, rps15ae, RPS18C, RPS2, RPS5A, RPS6, RPSAb, RPT3, RR10, RR13, RR16, RR19, RR20,
RR21, RR22, RR23, RR24, RRP4, RRP41L, RRTF1, RS31, RS31a, RS40, RS41, RSH1, RSH2, RSH3, RSH4, RSL1, RSL2, RSL4, RST1, RSU1, RSW3, RSZ21, RSZ22, RSZ22a, RTE1,
RTFL1, RTFL10, RTFL11, RTFL13, RTFL14, RTFL15, RTFL16, RTFL17, RTFL18, RTFL19, RTFL2, RTFL20, RTFL21, RTFL7, RTFL8, RTFL9, RTL1, RTV1, RUB1, RUG1, RUS2, RUS5, RUS6, RUXF, RVE1,
RVE2, RVE8, RWA1, RXF12, SAB, SAC3A, SAC3B, SAC3C, SAC51, SAC8, SAD2, SADHU1-1, SADHU1-2, SADHU1-3, SADHU3-1, SADHU4-1, SADHU5-1, SADHU6-1, SADHU8-1, SADHU9-1, SAE2, SAG13, SAG20, SAG21, SAG24,
SAG29, SAH7, SAHH2, SAM-2, SAMC1, SAP18, SAP7, SAR1, SAR1B, SAR2, SARD1, SARK, SAT32, SAUR22, SAUR36, SAUR9, SBE2.1, SBE2.2, SBH1, SBH2, SBT1.3, SBT3.5, SBT4.12, SBT4.13, SBT5.4,
SC3, SCA3, SCAB1, SCAMP4, SCAMP5, SCAR2, SCC3, SCE1, SCI1, SCL1, SCL13, SCL14, SCL21, SCL30, SCL30A, SCL33, SCL5, SCL8, SCN1, SCO1, scpl10, SCPL11, SCPL12, SCPL13, scpl14,
scpl18, scpl20, scpl21, scpl23, scpl25, scpl28, scpl29, scpl31, SCPL32, SCPL34, scpl35, scpl38, scpl44, SCPL45, scpl48, SCPL49, SCPL51, SCPL9, SCRL10, SCRL12, SCRL13, SCRL15, SCRL16, SCRL17, SCRL18,
SCRL2, SCRL20, SCRL21, SCRL25, SCRL26, SCRL27, SCRL3, SCRL4, SCRL5, SCRL6, SCRL7, SCRL8, SCRL9, SD1-29, SDE3, SDF2, SDG11, SDG16, SDG2, SDG21, SDG25, SDG4, SDH2-1, SDH4, SDH8,
SDHAF2, SDN3, SDR2, SDR4, SDR5, SDRB, SE, SEC, SEC15A, SEC15B, SEC1A, SEC1B, SEC3A, SEC3B, SEC6, SEC61 BETA, SEC8, SECE1, SEH, SEH1H, SEN2, SEP1, SEP2, SEP3, SEP4,
SERAT2;2, SERK1, SERK4, SERK5, SERPIN1, SESA1, SESA4, SETH5, SETH6, SEU, SEX1, SEX4, SFC, SFGH, SFH3, SFP1, SFP2, SFR2, SFR6, SGB1, SGF29a, SGP1, SGP2, SGR2, SGR9,
SGT, SGT1A, SGT1B, SHA1, SHB1, SHD, SHH2, SHI, SHM1, SHM3, SHM6, SHM7, SHN1, SHN2, SHN3, SHOT1, SHP1, SHP2, SHR, SHV2, SHV3, SHY2, SIAR1, SIB1, SIGA,
SIGC, SIGE, SIK1, SIM, SIP1, SIP1;2, SIP1A, SIP2, SIP2;1, SIP3, SIP4, SIR, SIRANBP, SIS3, SIZ1, SK 11, SK1, SK10, SK13, SK18, SK20, SK21, SK32, SK41, SK5,
SK8, SK9, SKB1, SKdZeta, SKIP3, SKIP5, SKL1, SKOR, SKP1, SKP2B, sks12, sks16, SKS2, sks4, sks5, SKS6, SLAH1, SLAH4, SLD1, SLG1, SLK1, SLK2, SLK3, SLO1, SLO2,
SLOMO, SLP2, SLP3, SLY2, SMAP1, SMAP2, SMC2, SMC3, SMC6A, SMG7, SMO1-1, SMO2-1, SMT2, SMT3, SMU1, SMU2, SMZ, SNAP30, SNAP33, SNC1, SNC4, SNF7.2, SNG1, SNI1, SNL2,
SNL5, SNM1, SNOR105, SNOR30, SNOR77, SnRK1.3, SNRK2.10, SNRK2.2, SNRK2.3, SNRK2.7, SNRK2.9, SNRNP-G, SNX1, SNZ, SOB3, SOB5, SOBER1, SOBIR1, SOG1, SOL1, SOM, SON1, SOS1, SOS2, SOS3,
SOT12, SOT16, SP1L1, SP1L4, SP1L5, SPA1, SPA2, SPA3, SPA4, SPC98, SPCH, SPDS1, SPDS2, SPDS3, SPHK1, SPI, SPK1, SPL, SPL10, SPL11, SPL12, SPL14, SPL15, SPL2, SPL3,
SPL4, SPL7, SPL8, SPL9, SPO11-2, SPP1, SPPL1, SPPL2, SPPL4, SPR1, SPS1, SPS1F, SPS2, SPS2F, SPT, SPT42, SPX1, SPX4, SPY, SQD1, SQE2, SQE3, SQP2, SQS2, SR1,
SR34, SR45, SR45a, SRF2, SRF3, SRF4, SRF5, SRF6, SRF7, SRFR1, SRO2, SRO5, SRP2, SRS2, SRS3, SRS4, SRS5, SRS7, SRT1, SRX, SS1, SS2, SS3, SS4, SSI2,
SSL1, SSL2, SSN2, SSP, ST2A, ST2B, ST4A, STH, STI, STK, STM, STN1, STN7, STO, STOP1, STP1, STP14, STP2, STP4, STP6, STP9, STRS1, STRS2, STS, STT3B,
STV1, STY1, STY2, STY8, STZ, SUA, SUB, SUB1, SUC1, SUC2, SUC9, SUE4, SUFE2, SULTR1;1, SULTR1;2, SULTR2;1, SULTR3;1, SULTR3;4, SULTR3;5, SUMM2, SUMO2, SUMO3, SUP, SUR1, SUS1,
SUS2, SUS3, SUS4, SUS5, SUT2, SUT4, SUV2, SUVH1, SUVH2, SUVH4, SUVH5, SUVH7, SUVH9, SUVR1, SUVR2, SUVR4, SVP, SVR1, SVR3, SVR7, SWC2, SWEET1, SWEET10, SWEET11, SWEET12,
SWEET13, SWEET14, SWEET16, SWEET17, SWEET2, SWEET3, SWEET4, SWEET6, SWEET7, SWEET8, SWEET9, SWEETIE, SWI1, SWN, SYCO ARATH, SYD, SYN3, SYN4, SYNC1, SYP111, SYP112, SYP124, SYP21, SYP31, SYP41,
SYP71, SYP72, TAA1, TAAC, TADA, TAF11, TAF2, TAFII15, TAFII59, TAG1, TAO1, TAP38, TAP46, TAR1, TAS1A, TAS1B, TAS1C, TAS3, TAS3b, TAT3, TAT7, TBL11, TBL12, TBL14, TBL16,
TBL20, TBL22, TBL26, TBL3, TBL31, TBL33, TBL34, TBL38, TBL39, TBL41, TBL42, TBL43, TBL9, TBP1, TCL1, TCL2, TCP-1, TCP1, TCP11, TCP12, TCP14, TCP15, TCP17, TCP2, TCP24,
TCP4, TCP5, TCP8, TCX2, TDR1, TED6, TEJ, TEL1, TEL2, TEM1, TERT, TES, TET11, TET14, TET16, TET3, TET4, TET5, TET6, TET9, TEX1, TFIIB, TFL1, TGA1, TGA10,
TGA3, TGA6, TGA7, TGG1, TGG2, TH7, TH8, TH9, THA1, THAS1, THE1, THH1, THI1, THI2.1, THI2.2, THIC, THO1, THO2, THO5, THY-2, TIC, TIC110, Tic20-I, Tic20-V, TIC40,
TIFY10B, TIFY7, TIL, TIL1, TIL2, TINY2, TIP, TIP1;3, TIP2, TIP3;1, TIP5;1, TIR1, TK1b, TKI1, TKPR2, TLL1, TLP-3, TLP1, TLP10, TLP11, TLP4, TLP5, TLP6, TLP7, TLP9,
TMK1, TMKL1, TMN6, TMO6, TMT1, TMT2, TMT3, TNO1, tny, TO2, TOC1, TOC159, TOC33, TOC75-IV, TOE2, TOE3, TOM20-3, TOM20-4, TOM2A, TON1A, TOP1ALPHA, TOP3A, TOPP3, TOPP4, TOPP6,
TOPP8, TOPP9, TOR, TPK1, TPK4, TPL, TPP, TPP2, TPPB, TPPC, TPPD, TPPE, TPPF, TPPG, TPPH, TPPI, TPPJ, TPR10, TPR12, TPR13, TPR2, TPR3, TPR7, TPR9, TPS02,
TPS03, TPS04, TPS1, TPS10, TPS11, TPS14, TPS2, TPS21, TPS3, TPS4, TPS7, TPS8, TPS9, TPST, TPX1, TPX2, TRANS11, TRB1, TRE1, TRFL2, TRFL5, TRH1, TRI, TRM10, TRM13,
TRM15, TRM17, TRM18, TRM19, TRM20, TRM21, TRM22, TRM23, TRM25, TRM26, TRM27, TRM28, TRM30, TRM33, TRM34, TRM4, TRM82, TRM9, TRN1, TRN2, TRO, TRP1, TRX2, TRX3, TRX5,
TRXF1, TRY, TRZ1, TS1, TSA1, TSB1, TSD2, TSF, TSL, TSO1, TT10, TT2, TT4, TT5, TT8, TTG1, TTL1, TTL2, TTL3, TTN1, TTN5, TTN7, TTN8, TUA2, TUA4,
TUA5, TUA6, TUB1, TUB2, TUB4, TUB5, TUB8, TUB9, Tudor1, TUF, TWD1, TWN2, TXND9, TZP, U2.2, U2.6, U2A', U4.2, UAH, UAP56a, UAP56b, UBA 2, UBC1, UBC10, UBC11,
UBC12, UBC13, UBC14, UBC16, UBC17, UBC2, UBC20, UBC25, UBC29, UBC31, UBC33, UBC34, UBC35, UBC36, UBC37, UBC4, UBC6, UBC8, UBP11, UBP12, UBP13, UBP15, UBP18, UBP19, UBP1A,
UBP1B, UBP2, UBP20, UBP22, UBP26, UBP27, UBP3, UBP5, UBQ1, UBQ10, UBQ12, UBQ14, UBQ3, UBQ5, UBQ6, UBQ7, UCH2, UCL1, UCN, UCNL, UCP2, UGD2, UGD3, UGE2, UGE3,
UGE5, UGP1, UGP2, UGP3, UGT71B5, UGT71B6, UGT71C2, UGT71C4, UGT71D1, UGT72E1, UGT72E2, UGT73C1, UGT73C7, UGT73D1, UGT74F1, UGT75B1, UGT75B2, UGT76D1, UGT78D3, UGT80B1, UGT84A2, UGT84A3, UGT84A4, UGT84B1, UGT85A1,
UGT85A5, UGT85A7, UGT88A1, UK/UPRT1, UKL2, UKL3, UKL4, ULP1B, ULP1D, UMAMIT10, UMAMIT11, UMAMIT12, UMAMIT13, UMAMIT14, UMAMIT17, UMAMIT19, UMAMIT2, UMAMIT20, UMAMIT21, UMAMIT22, UMAMIT25, UMAMIT27, UMAMIT29, UMAMIT30, UMAMIT31,
UMAMIT32, UMAMIT34, UMAMIT35, UMAMIT36, UMAMIT38, UMAMIT4, UMAMIT40, UMAMIT41, UMAMIT42, UMAMIT43-psi, UMAMIT44, UMAMIT45, UMAMIT47, UMAMIT6, UMAMIT8, UND, UNE1, UNE11, UNE12, UNE14, UNE15, UNE16, UNE2, UNE4, UPB1,
UPL1, UPL4, UPP, UPS1, UPS2, UPS5, URH1, URO, USPL1, UTR1, UTR2, UTR6, UVH3, UVR8, UXS1, UXS5, UXS6, VAB2, VAB3, VAD1, VAG2, VAL3, VAMP711, VAMP713, VAMP714,
VAMP721, VAMP728, VAP27-2, VAR3, VATG3, VCS, VDAC1, VDAC3, VDAC5, VEL1, VEL2, VEP1, VFB1, VFB2, VGD1, VGDH1, VGT1, VHA-A, VHA-A1, VHA-A2, VHA-A3, VHA-E2, VIIIB, VIM1, VIM2,
VIM5, VIN3, VIP1, VIP2, VIP4, VIP5, VLN4, VLN5, VND1, VND7, VOZ1, VPS15, VPS2.1, VPS20.1, VPS24.1, VPS24.2, VPS26A, VPS35C, VPS46.1, VPS60.1, VRN1, VSR1, VSR2, VSR3, VTC2,
VTC4, VTE5, VTI13, WAG1, WAG2, WAK5, WAKL10, WAKL4, WAT1, WAV2, WAVE5, WAVH1, WCRKC1, WDR55, WDR5a, WDR5b, WES1, WHY3, WIH1, WIN1, WIP2, WIP4, WIP5, WIT2, WLIM1,
WLIM2a, WLIM2b, WNK10, WNK2, WNK5, WNK6, WNK7, WNK9, WOL, WOX10, WOX11, WOX12, WOX14, WOX2, WOX4, WOX5, WOX7, WPP1, WPP2, WPP3, WR3, WRI1, WRI4, WRKY10, WRKY11,
WRKY12, WRKY13, WRKY14, WRKY15, WRKY17, WRKY18, WRKY21, WRKY23, WRKY24, WRKY25, WRKY26, WRKY27, WRKY28, WRKY29, WRKY3, WRKY30, WRKY31, WRKY34, WRKY36, WRKY38, WRKY39, WRKY4, WRKY40, WRKY41, WRKY42,
WRKY46, WRKY47, WRKY48, WRKY49, WRKY50, WRKY53, WRKY54, WRKY55, WRKY56, WRKY57, WRKY58, WRKY59, WRKY61, WRKY62, WRKY65, WRKY67, WRKY68, WRKY7, WRKY70, WRKY71, WRKY72, WRKY74, WRKY9, WRR4, WSD1,
WSIP2, WTF1, WUS, WVD2, XBAT31, XBAT32, XBAT34, XBAT35, XCP2, XEG113, XERICO, XERO1, XGD1, XIA, XIB, XIC, XID, XIE, XIF, XIG, XIH, XIJ, XIK, XIP1, XK-2,
XLG2, XLG3, XND1, XPB1, XPB2, XPL1, XPO1A, XPO1B, XRCC2, XRCC4, XRI1, XRN2, XRN3, XRN4, XT1, XT2, XTH1, XTH10, XTH15, XTH18, XTH19, XTH2, XTH20, XTH21, XTH24,
XTH26, XTH28, XTH3, XTH30, XTH31, XTH32, XTH33, XTH4, XTH6, XTH7, XTH9, XW6, XXT3, XXT4, XYL1, XYL4, XYP1, XYP2, Y14, YAB2, YAB3, YAB5, YAK1, YDA, YLMG1-2,
YSL1, YSL2, YSL4, YSL5, YSL6, YSL7, YUC1, YUC10, YUC2, YUC3, YUC4, YUC5, YUC6, YUC8, YY1, ZAP1, ZAT11, ZAT6, ZAT7, ZCF125, ZCF61, ZDS, ZF1, ZF14, ZFHD1,
ZFN2, ZFP1, ZFP2, ZFP3, ZFP4, ZFP5, ZFP8, ZIFL2, ZIM, ZIP1, ZIP10, ZIP12, ZIP2, ZIP3, ZIP4, ZIP5, ZIP7, ZIP8, ZIP9, ZKT, ZML1, ZML2, ZPR3, ZTL, ZW18,
ZW2, ZWI
